Organism: Candida albicans SC5314
Source: Gene Ontology annotations
Aspect: cellular component
Evidence codes: IBA biological aspect of ancestor; IDA direct assay; IEA electronic annotation; ISS sequence or structural similarity

Genes annotated directly (9):
- APR1 (proteinase A): located in, ISS PMID:12734798 | is active in, IBA
- CPY1 (carboxypeptidase C): located in, ISS PMID:12734798 | is active in, IBA
- EBP1 (Ebp1p): located in, IDA PMID:7582028
- LAP41 (metalloaminopeptidase): located in, IDA PMID:17185534 | is active in, IBA
- PRB1 (Prb1p): located in, ISS PMID:12455710
- RTA3 (Rta3p): located in, IEA | is active in, IBA
- VAC8 (protein anchor): located in, ISS PMID:16467476
- YPT72 (Rab family GTPase): located in, IDA PMID:19364843
- YSY6: located in, IDA PMID:29544880

Genes annotated directly: located in, IEA (14):
- CAALFM_C108780WA (alkaline phosphatase)
- AUT7 (ubiquitin-like protein)
- CAALFM_C703860WA (proteinase B)
- PHO84 (phosphate transporter)
- FUR4 (uracil permease)
- DAL4 (allantoin permease)
- SEC61 (translocon subunit)
- HGT7 (Hgt7p)
- ISC1 (inositol phosphosphingolipid phospholipase)
- CAALFM_C404090CA (calnexin)
- ENA2 (Na(+)-exporting P-type ATPase)
- YCF1 (ATP-binding cassette glutathione S-conjugate transporter)
- PPZ1 (salt homeostasis regulator)
- TPK2 (cAMP-dependent protein kinase catalytic subunit)

Genes annotated directly: is active in, IBA (20):
- CAALFM_C501560CA (glutathione-disulfide reductase)
- CIS2 (gamma-glutamyltransferase)
- PHM5 (endopolyphosphatase)
- CAALFM_C205040CA (uncharacterized protein)
- CAALFM_C406370CA (uncharacterized protein)
- RTA4 (Rta4p)
- XUT1 (Xut1p)
- PTR22 (Ptr22p)
- CAALFM_C402920WA (uncharacterized protein)
- SGA1 (glucan 1,4-alpha-glucosidase)
- CAALFM_C304360WA (uncharacterized protein)
- PRC2 (Prc2p)
- PRC3 (carboxypeptidase C)
- CAALFM_C600940CA (pheromone-regulated protein)
- SAP30 (aspartyl protease SAP30)
- CAALFM_C106860WA (uncharacterized protein)
- VPS33 (tethering complex ATP-binding subunit)
- LAP4 (Lap4p)
- RTA2 (phospholipid-translocating ATPase)
- CAALFM_C110820CA (aspartyl aminopeptidase)

Further genes annotated to more specific terms (69):
- ROA1 (Roa1p)
- HSE1 (ESCRT-0 subunit protein)
- SLP3
- CAALFM_C700230WA (uncharacterized protein)
- CAALFM_CR01320CA (uncharacterized protein)
- VTC4 (Vtc4p)
- VAC7 (Vac7p)
- CAALFM_C403700WA (uncharacterized protein)
- CAALFM_C209870WA (uncharacterized protein)
- CAALFM_C103330CA (uncharacterized protein)
- CAALFM_C307850WA (uncharacterized protein)
- ZRC1
- YVC1 (Yvc1p)
- CAALFM_C105120WA (amino acid transporter)
- CAALFM_C300170CA (uncharacterized protein)
- ATG9 (autophagy protein)
- ATG18
- CAALFM_C602180WA (uncharacterized protein)
- CAALFM_C403050CA (Gly-Xaa carboxypeptidase)
- TFP1 (H(+)-transporting V1 sector ATPase subunit A)
- TPO3 (spermine transporter)
- VMA13 (H(+)-transporting V1 sector ATPase subunit H)
- CAALFM_CR08430WA (uncharacterized protein)
- VPS27 (ESCRT-0 subunit protein)
- CAALFM_C604110WA (aspartate/glutamate transporter)
- PHO8 (Pho8p)
- FTH2 (Fth2p)
- CAALFM_C305900WA (cationic amino acid transporter)
- CAALFM_CR08200CA (ATP-binding cassette bilirubin transporter)
- VTC3 (vacuolar transporter chaperone)
- FTH1 (Fth1p)
- LKH1 (bifunctional aminopeptidase/epoxide hydrolase)
- VAM6
- AVT1 (Avt1p)
- MNR2 (putative Mg(2+) transporter)
- CAALFM_C404990CA (uncharacterized protein)
- NHX1 (bifunctional K:H/Na:H antiporter)
- CAALFM_C400680WA (nucleoside transmembrane transporter)
- CAALFM_CR06090WA (TOR complex subunit)
- AVT7 (Avt7p)
- ATG1 (serine/threonine protein kinase)
- IML1 (Iml1p)
- CAALFM_C406140CA (uncharacterized protein)
- VMA8 (H(+)-transporting V1 sector ATPase subunit D)
- CAALFM_CR04610CA (uncharacterized protein)
- PTC6 (type 2C protein phosphatase)
- CAALFM_CR03960CA (uncharacterized protein)
- CCC1 (Ccc1p)
- CAALFM_CR03180WA (uncharacterized protein)
- ZRT3
- TCO89 (Tco89p)
- AMS1 (alpha-mannosidase)
- YPT7 (Ypt7p)
- VPH1 (H(+)-transporting V0 sector ATPase subunit a)
- CAALFM_C404250WA (uncharacterized protein)
- VMA6
- VCX1 (Vcx1p)
- CAALFM_C105980WA (1-phosphatidylinositol 4-kinase)
- APE2 (metallo-aminopeptidase)
- CAALFM_C401830CA (uncharacterized protein)
- CTR2 (low-affinity Cu transporter)
- SMF3 (putative divalent metal ion transporter)
- GTR1 (Rag GTPase)
- FAB1 (1-phosphatidylinositol-3-phosphate 5-kinase)
- STV1 (Stv1p)
- EMP70 (Emp70p)
- FET33 (putative oxidoreductase)
- MLT1 (Mlt1p)
- CAALFM_C303690WA (uncharacterized protein)

GO term: fungal-type vacuole
A vacuole that has both lytic and storage functions. The fungal vacuole is a large, membrane-bounded organelle that functions as a reservoir for the storage of small molecules (including polyphosphate, amino acids, several divalent cations (e.g. calcium), other ions, and other small molecules) as well as being the primary compartment for degradation. It is an acidic compartment, containing an ensemble of acid hydrolases. At least in S. cerevisiae, there are indications that the morphology of the vacuole is variable and correlated with the cell cycle, with logarithmically growing cells having a multilobed, reticulated vacuole, while stationary phase cells contain a single large structure.
Identifier: GO:0000324
Synonyms: vacuole, cell cycle-correlated morphology
Parent terms: is a storage vacuole; is a lytic vacuole
Child terms with annotated genes: fungal-type vacuole lumen (6); fungal-type vacuole membrane (69)
